Organism: Sus scrofa
Source: Gene Ontology annotations
Aspect: biological process
Evidence codes: IEA electronic annotation

Genes annotated directly (2):
- PIM3 (Pim-3 proto-oncogene, serine/threonine kinase): involved in, IEA
- ADRA2A (adrenoceptor alpha 2A): involved in, IEA

GO term: negative regulation of insulin secretion involved in cellular response to glucose stimulus
Any process that decreases the frequency, rate or extent of the regulated release of insulin that contributes to the response of a cell to glucose.
Identifier: GO:0061179
Synonyms: negative regulation of insulin secretion involved in cellular response to glucose
Parent terms: is a negative regulation of insulin secretion; is a negative regulation of response to stimulus; is a regulation of insulin secretion involved in cellular response to glucose stimulus
Regulates: negatively regulates insulin secretion involved in cellular response to glucose stimulus
